# MP_ABNORMAL_PONS_MORPHOLOGY

Organism: Mus musculus
Source: MSigDB 2026.2.Mm, Mammalian Phenotype Ontology

any structural anomaly of the band of nerve fibers in the brain connecting the medulla oblongata and the mesencephalon; this region conveys information about movement from the cerebral hemisphere to the cerebellum

Members (50):
Adgrg1, Agtpbp1, Ascl1, Atoh1, Atp2b2, Bax, Bcl2, Cacna2d2, Casp2, Clcf1, Cntfr, Dcc, Dst, Efcab3, Galc, Gbx2, Grid2, Hgs, Hoxa1, Hoxa2, Hoxb1, Hoxb2, Il17rd, Kcnj6, Kif2a,
Luzp1, Magee2, Naglu, Nefl, Nfib, Nmnat2, Npc1, Nrp1, Ntn1, Ntrk2, Otof, Park7, Phox2a, Phox2b, Pikfyve, Prkn, Rnf180, Rora, Snca, Sod2, Tor1a, Trappc9, Usp14, Vac14, Vegfa

Exact source: MP:0000848
